GO term: positive regulation of erythrocyte aggregation
Species: Rattus norvegicus
Database: Gene Ontology annotations
Description: Any process that activates or increases the frequency, rate, or extent of erythrocyte aggregation.
Identifier: GO:0034120
Synonyms: positive regulation of RBC aggregation; positive regulation of red blood cell aggregation
Parent terms: is a positive regulation of homotypic cell-cell adhesion; is a regulation of erythrocyte aggregation
Regulates: positively regulates erythrocyte aggregation
Aspect: biological process
Evidence codes: IDA direct assay

Genes annotated directly (1):
- Lgals1 (galectin 1): involved in, IDA PMID:3800956
